Organism: Homo sapiens
Source: Harmonizome dataset COSMIC Cell Line Gene CNV Profiles
Set type: cell line
Association: gene-cell line associations by copy number variation of gene across cell lines
Measurement: copy number variation by microarray

Low copy number (2):
TBL1XR1, RNU6-76P

Gene set: OV-7
cell line derived from ovary (Cancer Cell Line Encyclopedia)
